Disease: X-linked cone-rod dystrophy 3
Species: Saccharomyces cerevisiae S288C
Database: Alliance of Genome Resources disease annotations
Description: A cone-rod dystrophy that has material basis in mutation in the CACNA1F gene on chromosome Xp11.
Identifier: DOID:0111007
Synonyms: CORDX3
Parent terms: is a cone-rod dystrophy; is a X-linked recessive disease
Evidence codes: IEA electronic annotation

Associated genes (1):
- CCH1 (calcium channel protein CCH1): implicated via orthology, IEA based on CACNA1F (Hsa)
